growth cone filopodium
Homo sapiens, Gene Ontology annotations

A thin, stiff protrusion extended by the leading edge of an axonal or dendritic growth cone.

Identifier: GO:1990812
Parent terms: is a filopodium; is a neuron projection; part of growth cone
Aspect: cellular component
Evidence codes: IEA electronic annotation; ISS sequence or structural similarity

Genes annotated directly (2):
- APP (amyloid beta precursor protein): located in, IEA
- FMR1 (fragile X messenger ribonucleoprotein 1): located in, ISS
